Organism: Saccharomyces cerevisiae S288C
Source: Gene Ontology annotations
Aspect: biological process
Evidence codes: IBA biological aspect of ancestor

Genes annotated directly (1):
- TPC1 (thiamine transporter TPC1): involved in, IBA

GO term: thiamine pyrophosphate transmembrane transport
The process in which thiamine pyrophosphate is transported across a membrane.
Identifier: GO:0030974
Synonyms: thiamin diphosphate transport; thiamin pyrophosphate transport; thiamine diphosphate transport; TPP transport
Parent terms: is a quaternary ammonium group transport; is a organophosphate ester transport; is a thiamine transmembrane transport
Child terms with annotated genes: mitochondrial thiamine pyrophosphate transmembrane transport (1)
